# hair follicle placode formation

Organism: Macaca mulatta
Source: Gene Ontology annotations
Aspect: biological process
Evidence codes: IEA electronic annotation

The developmental process in which a hair placode forms. An hair follicle placode is a thickening of the ectoderm that will give rise to the hair follicle bud.

Genes annotated directly (2):
- HDAC1 (histone deacetylase 1): involved in, IEA
- LOC694289: involved in, IEA

Identifier: GO:0060789
Parent terms: is a ectodermal placode formation; part of hair follicle development
